Gene set: TG(16:0/18:0/20:4(5Z,8Z,11Z,14Z))[iso6]
Species: Homo sapiens
Database: Harmonizome dataset HMDB Metabolites of Enzymes
Link: http://www.hmdb.ca/metabolites/HMDB05370
Set type: metabolite
Association: protein-metabolite associations by manual literature curation
Measurement: association by literature curation

Genes (30):
APOC2, CEL, CES1, CPT1A, CPT1B, CPT2, DGAT1, DGAT2, GPAT3, LIPA, LIPC, LIPE, LIPF, LIPG, LPL, MGLL, MOGAT1, MOGAT2, MOGAT3, MTTP, P4HB, PLB1, PLIN4, PNLIP, PNLIPRP1,
PNLIPRP2, PNLIPRP3, PNPLA2, PNPLA3, PNPLA4
